Compound: WAY-388237
Species: Homo sapiens
Database: Probes & Drugs

Targets (6):
- NPC1 (NPC intracellular cholesterol transporter 1): biochemical pActivity 5.5
- POLB (DNA polymerase beta): biochemical pActivity 6.2
- RAB9A (RAB9A, member RAS oncogene family): biochemical pActivity 5.5
- RORC (RAR related orphan receptor C): biochemical pActivity 6.15
- SMN1 (survival of motor neuron 1, telomeric): biochemical pActivity 4.45
- TSHR (thyroid stimulating hormone receptor): biochemical pActivity 4.5
